Curated Gene Ontology annotations of one organism
Evidence codes: EXP inferred from experiment; ISS sequence or structural similarity

host cell Golgi apparatus (cellular component, GO:0044177)
- NP (Nucleoprotein): located in, EXP PMID:34836987; located in, EXP PMID:29467349
- I0DF35 (RNA-directed RNA polymerase L): located in, EXP PMID:29467349

host cell Golgi membrane (cellular component, GO:0044178)
- R4V2Q5 (Envelopment polyprotein): located in, ISS

host cell cytoplasm (cellular component, GO:0030430)
- NP: located in, ISS

host cell endoplasmic reticulum (cellular component, GO:0044165)
- I0DF35: located in, EXP PMID:29467349

host cell endoplasmic reticulum membrane (cellular component, GO:0044167)
- R4V2Q5: located in, ISS

host cell endoplasmic reticulum-Golgi intermediate compartment (cellular component, GO:0044172)
- NP: located in, EXP PMID:29467349; located in, EXP PMID:34836987
- I0DF35: located in, EXP PMID:29467349

host cell nucleus (cellular component, GO:0042025)
- NP: located in, ISS

virion membrane (cellular component, GO:0055036)
- R4V2Q5: located in, ISS

5'-3' RNA polymerase activity (molecular function, GO:0034062)
- I0DF35: enables, EXP PMID:32313945

Organism: Severe fever with thrombocytopenia syndrome virus
